Organism: Xenopus laevis
Source: Alliance of Genome Resources disease annotations
Evidence codes: IEA electronic annotation

Associated genes (2):
- b3glct.L (beta 3-glucosyltransferase L homeolog): implicated via orthology, IEA based on B3GLCT (Hsa)
- b3glct.S (beta 3-glucosyltransferase S homeolog): implicated via orthology, IEA based on B3GLCT (Hsa)

Disease: Peters plus syndrome
A syndrome that is characterized by anterior chamber eye anomalies, short limbs with broad distal extremities, characteristic facial features, cleft lip/palate, and variable developmental delay/intellectual disability.
Identifier: DOID:0080201
Synonyms: Krause-Kivlin syndrome; Krause-Van Schooneveld-Kivlin syndrome; Peters anomaly-short limb dwarfism syndrome; Peters anomaly with short limb dwarfism
Parent terms: is a Peters anomaly; is a syndrome; is a Growth Disorders; is a Congenital Limb Deformities; is a cleft lip
